Disease: hyper IgE syndrome
Species: Drosophila melanogaster
Database: Alliance of Genome Resources disease annotations
Description: A hyperimmunoglobulin syndrome that is characterized by eczema, distinct facial features, a tendency to experience bone fractures and recurrent bacterial infections of the skin and lungs.
Identifier: DOID:0080545
Synonyms: HIE Syndrome; HIE syndromes; Hyper-IgE Syndromes; Hyperimmunoglobulinemia E Syndrome; Hyperimmunoglobulinemia E Syndromes; hyperimmunoglobulin E recurrent infection syndrome
Parent terms: is a hyperimmunoglobulin syndrome; is a phagocyte bactericidal dysfunction
Child terms with annotated genes: hyper IgE recurrent infection syndrome 2 (1); immunodeficiency 35 (1); autosomal dominant hyper-IgE syndrome 1 with recurrent infections (1)
Evidence codes: IEA electronic annotation

Associated genes (1):
- Stat92E (Signal-transducer and activator of transcription protein at 92E): implicated via orthology, IEA based on STAT6 (Hsa)

Further genes annotated to more specific terms (2):
- hop (hopscotch)
- Zir (Zizimin-related)
